Organism: Rattus norvegicus
Source: Enrichr library MoTrPAC 2023
Set type: genes responding to endurance training in rat tissues
Resource: https://motrpac-data.org/

Genes (1095):
6430548M08Rikl, 9330159F19Rikl, AABR07001512.1, AABR07002700.1, AABR07005821.1, AABR07005844.1, AABR07006258.1, AABR07009919.1, AABR07012131.1, AABR07014550.1, AABR07017902.1, AABR07021544.1, AABR07028902.1, AABR07029596.1, AABR07034729.1, AABR07034739.1, AABR07034739.2, AABR07035273.1, AABR07035428.3, AABR07035955.1, AABR07040284.1, AABR07040288.1, AABR07043748.1, AABR07044388.2, AABR07047789.1,
AABR07051551.2, AABR07051563.1, AABR07051642.1, AABR07051658.1, AABR07051689.1, AABR07051716.1, AABR07051718.1, AABR07058479.1, AABR07059004.1, AABR07059168.2, AABR07059308.1, AABR07060795.1, AABR07060952.1, AABR07060957.1, AABR07061052.1, AABR07065645.2, AABR07065699.4, AABR07065778.3, AABR07065811.1, AABR07065895.1, AABR07067814.1, AABR07071986.1, Aatk, Abca2, Abcc9,
Abcg4, Abhd4, Abtb1, AC109737.1, AC117889.1, AC126641.1, AC134224.1, AC135026.1, AC141377.1, AC142181.1, Acap1, Dap, Ace, Aco2, Acp1, Acp2, Acsl5, Acta2, Actg1l1, Actn1, Actn4, Adamts10, Adamts5, Adamts9, Adamtsl2,
Adcy1, Adcy7, Add3, Adipor1, Adissp, Aebp1, Afap1l2, Aff3, Ahnak, Akap13, Akap8, Akap8l, Akna, Akr1a1, Alas2, Aldh2, Alox12, Alox15, Amigo1, Amotl2, Ankh, Ankrd11, Anp32b, Anxa5, Ap1g2,
Ap2a2, Ap4b1, Apbb3, Apc2, Apod, Apol7bl1, App, Appl1, Arap2, Arf5, Arhgap18, Arhgap29, Arhgap4, Arhgap45, Arhgap5, Arhgap9, Arhgef1, Arhgef18, Arhgef3, Arid3a, Arid3b, Art2b, Asns, Atf4, Atf7ip,
Atg16l2, Atg4d, Atm, Atp1a1, Atp1a2, Atp1b2, Atp2a3, Atp5if1, Atp6ap1l, Atp6v0c, Atxn2l, B3gnt5, B9d1, Baiap3, Bank1, Baz2a, Bcas2, Bccip, Bckdk, Bcl11a, Bcl11b, Bcl2a1, Bcl2l1, Bcl3, Bcl6,
Bend5, Best1, Bet1, Bex3, Bgn, Bicdl1, Birc6, Bles03, Blk, Bloc1s1, Bltp1, Blvra, Bnip3l, Bpgm, Bptf, Bsdc1, Bst2, Btg1, Btg2, C11h21orf91, C1qa, C1qtnf1, C1s, C2, C3,
C4a, C4b, C7, Cabp4, Cacnb4, Cad, Cald1, Calm1, Calm2, Calr, Canx, Capg, Capn2, Capn5, Carhsp1, Carmil2, Cav1, Cavin1, Cblb, Cbln2, Ccdc142, Ccdc33, Ccdc80, Ccn2, Ccnd1,
Ccne2, Ccnl1, Ccnt2, Ccr1, Ccr9, Cd14, Cd19, Cd24, Cd244, Cd247, Cd248, Cd37, Cd3e, Cd5, Cd52, Cd53, Cd59b, Cd6, Cd63, Cd68, Cd72, Cd79b, Cd8a, Cd8b, Cd93,
Cdc25b, Cdc42se2, Cdca2, Cdca4, Cdh3, Cdhr1, Cdr2, Ceacam1, Cemip2, Cenpa, Cenpl, Cenpu, Cep70, Chaf1b, Chd2, Chd3, Chd6, Ckb, Chkb, Chmp4bl1, Chrna3, Chst15, Cimap2, Cip2a, Ckap2, Clasrp,
Clcn6, Clec1a, Clec1b, Clec3b, Clic2, Clspn, Cmah, Cndp2, Cnn3, Cnr2, Cnst, Cntnap1, Col18a1, Col23a1, Col4a1, Colec12, Coro1c, Cox17, Cox6a1, Cox7b, Cp, Cracd, Cat, Crb3, Crebbp,
Creg1, Crtc2, Csf1, Csf2rb, Csk, Cspp1, Csrp1, Ctbs, Ctnna1, Ctsb, Ctsd, Ctsl, Ctsw, Ctsz, Cttn, Cxcl12, Cxcr3, Cyb561a3, Cyba, Cybc1, Cycs-ps9, Cym, Cyp2u1, Cytip, Dapk1,
Dapk2, Dbf4, Dcaf11, Dcaf12, Ddx17, Ddx39b, Ddx6, Dek, Dennd1c, Des, Dgka, Dgkz, Dhrs11, Dhx15, Dip2b, Diras2, Dis3l, Dlst, Dmxl1, Dnajb2, Dnajc19, Dnase1l3, Dnhd1, Dock1, Dock8,
Dop1a, Dpy19l3, Dscc1, Dync1h1, Dyrk2, E130309D02RIK, Ecm1, Ecpas, Eef1e1, Eeig1, Egflam, Egr3, Ehd2, Lbp, Eid1, Eif4a1, Eif5a, Elk4, Ell2, Emb, Emilin1, Eng, Enkur, Eno2, Enpp4,
Entrep3, Epas1, Epb41, Epb41l3, Epg5, Ero1b, Ets1, F13a1, F2r, F3, F5, F8, Fabp5, Fads1, Fam13b, Fam171a1, Fam220a, Fancd2, Fancm, Fat1, Fcer1g, Fcho1, Fcmr, Fcnb, Fcrla,
Fech, Fgd3, Fgf1, Fignl1, Fis1, Fkbp5, Flt4, Fmnl1, Fmo2, Fmo3, Fnbp4, Folr2, Foxp1, Foxp3, Frem2, Frmd4b, Ftl1, Furin, Fxn, Fzr1, G0s2, Gabarapl2, Gabbr1, Galnt16, Galnt6,
Gas2l1, Gas6, Gask1b, Gata3, Gbp2, Gch1, Gclm, Gda, Gdi1, Gdpd2, Gen1, Gfi1, Gfra3, Gga3, Ghitm, Gigyf1, Gimap5, Gimap6, Gimap7, Gimap8, Gimap9, Git2, Gja1, Glp1r, Glrx5,
Gmfg, Gnaz, Gngt2, Gp1ba, Gp1bb, Gp5, Gp6, Gpcpd1, Gpihbp1, Gpm6b, Gpnmb, Gpr174, Gpsm1, Gpsm2, Gpx1, Gpx3, Gpx4, Gramd1a, Grap, Grb10, Grem2, Grk6, Gsta1, Gtf2f1, Gtf2ird1,
Gtf3c1, Gvin1, H2AFX, H2aj, H3f3a, H3f3c, Hagh, Hax1, Hbb-bt, Hbe1, Hbegf, HBQ1A, Heca, Herc2, Hexd, Hgf, Hif3a, Hip1r, Hist3h2ba, Hk3, Hmgn2-ps4, Hnrnpab, Hnrnpd, Hopx, Hpgds,
Hs6st2, Hsd17b12, Hspg2, Hyal2, Icam1, Icam4, Idh1, Idh2, Ifgga4l, Ifi27l2a, Ifitm1, Ifitm3, Ikbke, Ikzf1, Ikzf3, Il17ra, Il18r1, Il18rap, Il27ra, Il33, Il34, Il6st, Impact, Inpp4b, Inpp5b,
Inpp5f, Ipo5, Irag1, Irag2, Irf3, Isca1, Iscu, Itga1, Itga2b, Itga9, Itgb3, Itk, Itpr3, Itsn2, Jak3, Jun, Kank2, Kcnab1, Kdm2a, Kdm3b, Kdm4b, Khdc4, Kif14, Kif21b, Kif2c,
Klc3, Klhdc10, Klhl17, Klhl18, Klhl3, Klhl6, Klk1c9, Klkb1, Klrd1, Kmt2a, Kmt2b, Kmt2e, Knstrn, Kpna6, Kynu, L3mbtl3, Lacc1, Lamp1, Lat, Lat2, Lax1, Layn, Lbh, Lck, Lef1,
Leng8, Lgals3, Lgals3bp, Lgals5, Lgmn, Lifr, Limd2, LOC100360087, LOC100362366, LOC100362400, LOC100911581, LOC100912564, LOC108348067, Lpxn, Lrig1, Lrp1, Lrrc8c, Lrrc8d, Lrrcc1, Lsm3, Ly6h, Ly75, Ly9, Lyl1, Lyz2,
Macf1, Mal, Malt1, Maob, Map3k6, Map4k2, Mapk1ip1, Mapkapk2, Marchf2, Marcksl1, Marco, Marf1, Mark2, Masp1, Mast3, Mau2, Mbd6, Mbnl1, Mcoln2, Mcpt1, Mcpt8l3, Mcrip2, Mctp2, Mdm4, Mea1,
Med13l, Med25, Mef2c, Memo1, Mertk, Mga, Mical1, Micos10, Mid1ip1, Mkrn1, Mllt6, Mme, Mmp2, Mmp23, Mmrn1, Mnda, Mob1a, Morc3, Mpl, Mpst, Mras, Mrgbp, Mrpl17, Mrps21, Mrps7,
Ms4a1, Ms4a4a, Ms4a4c, mt-Nd4, mt-Nd5, mt-Nd6, Mt2, Mthfd1, Mthfd2, Mtmr10, Mtmr3, Mtss1, Mtus1, Muc20, Mxi1, Myh10, Myh9, Myl6, Myl9, Mylk, Myo1d, N4bp2, Nags, Naip6, Napa,
Nbeal2, Nbn, Nckap1, Ncor2, Ndc1, Ndrg1, Ndufa13, Ndufs1, Nedd4, Nfam1, Nfat5, Nfatc2, Nfrkb, Nherf2, Nisch, Nkd1, Nlrc3, Nol8, Notch4, Npc2, Npr1, Nr1h3, Nrg2, Nrgn, Nrxn2,
Nsd1, Nt5dc2, Ntng2, Nuak2, Nucb2, Nudt2, Nup210l, Nxf1, Oas1k, Ogt, Olfml1, Orai2, P4hb, P4htm, Palm, Palmd, Paqr6, Park7, Pask, Pax1, Pax5, Pced1b, Pcmtd1, Pde2a, Pde4b,
Pde7a, Pdia6, Pdxdc1, Pelo, Per2, Perp, Pex26, Pf4, Pglyrp3, Pgm2, Phf1, Phf12, Phospho1, Phpt1, Phtf2, Pigv, Pik3c2b, Pik3cd, Pikfyve, Pilrb2l9, Pip5k1a, Pip5k1b, Pir, Pirb, Pkhd1l1,
Pkn1, Pla2g2a, Pla2g4b, Pla2g7, Plaat3, Plcl2, Pld4, Plekha1, Plekhb1, Plekhn1, Plk2, Pls3, Plvap, Pmf1, Pmm1, Pnisr, Pnoc, Pnp, Poglut3, Pomp, Pou2af1, Pou2f2, Pou6f1, Ppbp, Ppia,
Ppip5k2, Ppl, Ppm1d, Ppm1k, Ppox, Ppp1r15a, Prdx3, Prdx6, Prex2, Prg2, Prickle3, Prkag1, Prkar2b, Prkcq, Prkd2, Prkd3, Prnp, Procr, Prokr1, Prrc2b, Psd2, Psd4, Psmc1, Psmd7, Ptcd3,
Ptk7, Ptmal5, Ptms, Ptn, Ptp4a3, Ptpn22, Ptprc, Pus10, Pxdc1, Qrfprl, Rab44, Rabif, Ralbp1, Ralgps1, Ralgps2, Ranbp1, Ranbp10, Rap1gap, Rapgef5, Rapgef6, Rarres2, Rasal3, Rasgrp1, Rasgrp2, Rasl10a,
Rasl11a, Rasl11b, Rassf5, Rassf6, Rbck1, Rbl2, Rbm12, Rbm17, Rbm33, Rbm38, Rc3h2, Rcbtb2, Rcn1, Rcn3, Rcsd1, Reln, Rexo1, Rfc4, Rhof, Rhoh, Rhoj, Rin3, Riok3, Ripor2, Rnf10,
Rnf111, Rnf123, Rnf167, Rnf44, Rnf7, Rpl21, Rpl35a-ps6, Rpl36al1, Rpl37l1, Rps19, Rps2-ps43, Rps21-ps1, Rps6ka1, Rps8-ps17, Rrbp1, Rsad2, Rsrp1, RT1-A1, RT1-DMa, RT1-DOa, RT1-DOb, RT1-T24-4, Rtel1, Rufy3, Ryk,
S1pr1, S1pr4, Sacs, Sap25, Sash1, Sash3, Satb1, Sbf1, Sbf2, Scaf4, Scarb1, Scd, Scd2, Scml4, Scn1b, Sctr, Sdc2, Sdc3, Sdf2l1, Sec16a, Sec61g, Sema3g, Sema5a, Sema6a, Septin1,
Septin8, Serf2, Serpina3l, Serpinb1a, Serpinb6a, Serping1, Sesn3, Setd1b, Setd5, Setdb2, Setx, Sf3b1, Sfrp1, Sh2b1, Sh2b2, Sh2d3c, Sh3glb1, Sh3pxd2a, Sh3yl1, Siglec1, Siglecg, Sirt2, Ska1, Skap1, Slamf6,
Slc10a6, Slc12a6, Slc12a9, Slc15a2, Slc16a6, Vat1, Rfc1, Slc25a36, Slc25a39, Slc25a4, Slc28a2, Slc39a10, Slc39a8, Slc4a11, Slc6a4, Slc7a5, Slitrk6, Slpi, Slpi-ps1, Slx4, Smarcb1, Smg1, Smg5, Smpd3, Snca,
Snip1, Snn, Snrpe, Snx20, Snx3, Son, Sorbs2, Xdh, Spart, Spcs2, Spib, Spon2, Spring1, Sptbn5, Srcap, Srcin1, Add1, Srpk2, Srpx, Srrm2, Ssb, Sstr3, St3gal6, Stab2, Stap1,
Stap2, Stim1, Sting1, Stk17b, Stk26, Stk38, Stmp1, Stra6l, Stx5, Sult1a1, Supt20h, Szt2, Tagap, Tagln, Tagln2, Tbc1d10c, Tbc1d8, Tbx21, Tceal9, Tcf19, Tcf7, Tdp2, Tet3, Tfap4, Tgfbi,
Tgfbr3, Tgm2, Thbs1, Tia1, Timeless, Timm13, Timp3, Tinagl1, Tkt, Tlr12, Tlx1, Tm6sf1, Tmc8, Tmem156, Tmem200b, Tmem260, Tmem37, Tmem44, Tmem71, Tmem86b, Tmie, Tmsb10-ps6, Tnfrsf13c, Tnfrsf14, Tnfrsf1a,
Tnfrsf26, Tnfrsf4, Tnfsf13b, Tnpo1, Tns1, Tns3, Tom1l1, Tpm1, Tpm4, Tprg1l, Traf3ip3, Treml1, Trim14, Trim34, Trim39, Trpm8, Trrap, Tsen34, Tsg101, Tslig2, Tspan7, Ttk, Ttll7, Ttpal, Tuba1a,
Tuba1b, Tuba1c, Tuba8, Tubb1, Tubb2a, Tubb5, Txk, Txn1, Ubald2, Ubb, Ube2l6, Ube2o, Ube2v1l1, Ubqln4, Ubr4, Uckl1, Ucp2, Unkl, Upp1, Urah, Uros, Usf3, Usp15, Usp24, Usp34,
Usp40, Vamp1, Vcan, Vcl, Vegfd, Vopp1, Vps13a, Vps52, Vwf, Wbp1, Wdr62, Wdr81, Xiap, Ybx1, Ybx1-ps3, Ybx3, Yif1b, Yme1l1, Ypel3, Ypel5, Ythdc2, Zap70, Zbtb33, Zbtb4, Zbtb40,
Zc3h12d, Zc3h7a, Zcchc7, Zdhhc17, Zer1, Zfand5, Zfp110, Zfp142, Zfp366, Zfp384, Zfp386, Zfp420, Zfp646, Zfp715, Zgpat, Znf740, Zswim1, Zwilch, Zzef1

Set: T62-Spleen Consensus
